# tetraamelia-multiple malformations syndrome

Organism: Homo sapiens
Source: GenCC gene-disease validity submissions

Genes (3):
- WNT3 (Wnt family member 3): supportive (autosomal recessive, Orphanet) PMID:14872406 PMID:20301453
- RSPO2 (R-spondin 2): supportive (autosomal recessive, Orphanet) PMID:29769720
- TBX4 (T-box transcription factor 4): supportive (autosomal recessive, Orphanet) PMID:31965066

Identifier: MONDO:0010110
